# gga-miR-145-3p

Organism: Gallus gallus
Source: miRDB v6.0
Method: targets predicted by MirTarget, scored from 50 to 100; a score above 80 is most likely real

Predicted targets, score 80 to 90 (82):
- ADPRM (ADP-ribose/CDP-alcohol diphosphatase, manganese dependent)
- ANGPTL2 (angiopoietin-like 2)
- AOAH (acyloxyacyl hydrolase)
- ARHGAP20 (Rho GTPase activating protein 20)
- ARK2N (arkadia (RNF111) N-terminal like PKA signaling regulator 2N)
- ASCL4 (achaete-scute family bHLH transcription factor 4)
- ATP10B (ATPase phospholipid transporting 10B (putative))
- ATP13A5 (ATPase 13A5)
- BEND4 (BEN domain containing 4)
- CAMSAP2 (calmodulin regulated spectrin associated protein family member 2)
- CATSPER4 (cation channel sperm associated 4)
- CBLN3 (cerebellin 3 precursor)
- CCBE1 (collagen and calcium binding EGF domains 1)
- CCDC93 (coiled-coil domain containing 93)
- CCK (cholecystokinin)
- CD2AP (CD2 associated protein)
- CIT (citron rho-interacting serine/threonine kinase)
- CLOCK (clock circadian regulator)
- CNGB1 (cyclic nucleotide gated channel subunit beta 1)
- COA4 (cytochrome c oxidase assembly factor 4 homolog)
- COL8A2 (collagen type VIII alpha 2 chain)
- COPE (coatomer protein complex subunit epsilon)
- CST7 (cystatin F)
- CUL2 (cullin 2)
- DIO3 (deiodinase, iodothyronine type III)
- DKK2 (dickkopf WNT signaling pathway inhibitor 2)
- ERC1 (ELKS/RAB6-interacting/CAST family member 1)
- ETS1 (v-ets avian erythroblastosis virus E26 oncogene homolog 1)
- FAM81A (family with sequence similarity 81 member A)
- FAT2 (FAT atypical cadherin 2)
- FDXR (ferredoxin reductase)
- FIGN (fidgetin, microtubule severing factor)
- FZD6 (frizzled class receptor 6)
- GJC2 (gap junction protein gamma 2)
- GLI2 (GLI family zinc finger 2)
- GPR183 (G protein-coupled receptor 183)
- GRIA4 (glutamate ionotropic receptor AMPA type subunit 4)
- HOOK3 (hook microtubule tethering protein 3)
- HS3ST1 (heparan sulfate-glucosamine 3-sulfotransferase 1)
- IL22RA2 (interleukin 22 receptor subunit alpha 2)
- INO80C (INO80 complex subunit C)
- KIAA2013 (KIAA2013)
- KLF12 (Kruppel-like factor 12)
- KLHL31 (kelch like family member 31)
- LARP1B (La ribonucleoprotein domain family member 1B)
- LATS1 (large tumor suppressor kinase 1)
- LGI2 (leucine rich repeat LGI family member 2)
- LOC420562 (probable acyl coa dehydrogenase 6-like)
- MELTF (melanotransferrin)
- MLLT1 (MLLT1, super elongation complex subunit)
- MXD4 (MAX dimerization protein 4)
- MYBPC3 (myosin binding protein C3)
- NCAM1 (neural cell adhesion molecule 1)
- NPC1 (NPC intracellular cholesterol transporter 1)
- NR6A1 (nuclear receptor subfamily 6 group A member 1)
- P2RX5 (purinergic receptor P2X 5)
- PCDH7 (protocadherin 7)
- PICALM (phosphatidylinositol binding clathrin assembly protein)
- PLCL2 (phospholipase C like 2)
- PTCHD1 (patched domain containing 1)
- RAB10 (RAB10, member RAS oncogene family)
- RAB11FIP4 (RAB11 family interacting protein 4)
- RFX7 (regulatory factor X7)
- ROBO2 (roundabout guidance receptor 2)
- ROR1 (receptor tyrosine kinase like orphan receptor 1)
- RPA1 (replication protein A1)
- SEMA3D (semaphorin 3D)
- SH2D2A (SH2 domain containing 2A)
- SLC10A7 (solute carrier family 10 member 7)
- SLC7A10 (solute carrier family 7 member 10)
- SNAP29 (synaptosome associated protein 29)
- SS18L1 (SS18L1, nBAF chromatin remodeling complex subunit)
- STON2 (stonin 2)
- SYN3 (synapsin III)
- TEX9 (testis expressed 9)
- TMEM72 (transmembrane protein 72)
- TPPP (tubulin polymerization promoting protein)
- TSNAX (translin associated factor X)
- TUFT1 (tuftelin 1)
- VTI1A (vesicle transport through interaction with t-SNAREs 1A)
- WDR43 (WD repeat domain 43)
- YTHDC1 (YTH domain containing 1)

Predicted targets, score 90 to 100 (24):
- AGPAT3 (1-acylglycerol-3-phosphate O-acyltransferase 3)
- AKTIP (AKT interacting protein)
- API5 (apoptosis inhibitor 5)
- BMP7 (bone morphogenetic protein 7)
- BRD3 (bromodomain containing 3)
- DPH6 (diphthamine biosynthesis 6)
- ELAVL2 (ELAV like RNA binding protein 2)
- ELFN2 (extracellular leucine rich repeat and fibronectin type III domain containing 2)
- FAM102B (family with sequence similarity 102 member B)
- FLRT2 (fibronectin leucine rich transmembrane protein 2)
- GABRA4 (gamma-aminobutyric acid type A receptor alpha4 subunit)
- MPLKIP (M-phase specific PLK1 interacting protein)
- NDUFA4 (NDUFA4, mitochondrial complex associated)
- PLAGL2 (PLAG1 like zinc finger 2)
- PLCE1 (phospholipase C epsilon 1)
- PLEKHB1 (pleckstrin homology domain containing B1)
- PRDM12 (PR/SET domain 12)
- PXDN (peroxidasin)
- PXDNL (peroxidasin like)
- RIC8A (RIC8 guanine nucleotide exchange factor A)
- SRD5A1 (steroid-5-alpha-reductase, alpha polypeptide 1 (3-oxo-5 alpha-steroid delta 4-dehydrogenase alpha 1))
- TMEM201 (transmembrane protein 201)
- TRIB2 (tribbles pseudokinase 2)
- XKR6 (XK related 6)

Transcript models since retired from RefSeq, score 80 or more (64):
- XM_015298594
- XM_015283933
- XM_015285552
- XM_004949035
- XM_015288338
- XM_015274852
- XM_015290368
- XM_004937725
- XM_015281819
- XM_015296632
- XM_015295751
- XM_015286758
- XM_015298603
- XM_015298556
- XM_015290369
- XM_015298613
- XM_015287350
- XM_015284730
- XM_015298573
- XM_015295467
- XM_015287348
- XM_004937931
- XM_015286786
- XM_015298528
- XM_015279914
- XM_015290942
- XM_015288813
- XM_015278922
- XM_015290354
- XM_015290941
- XM_015298628
- XM_015286800
- XM_015287500
- XM_420414
- XM_015296458
- XM_015298548
- XM_015288805
- XM_015292359
- XM_015298560
- XM_004937723
- XM_015299195
- XM_015298618
- XM_015298564
- XM_015286793
- XM_415100
- XM_015298535
- XM_015280974
- XM_015288343
- XM_015295750
- XM_004937722
- XM_015296633
- XM_015288333
- XM_417344
- XM_015292358
- XM_015298609
- XM_004937731
- XM_416756
- XM_015288799
- XM_015276182
- XM_015288794
- XM_015298532
- XM_015280736
- XM_004940362
- XM_015276183
